Organism: Homo sapiens
Source: HumanCyc, ConsensusPathDB

Genes (13):
- POR (cytochrome p450 oxidoreductase)
- CYP2U1 (cytochrome P450 family 2 subfamily U member 1)
- UGT2B11 (UDP glucuronosyltransferase family 2 member B11)
- CYP2A6 (cytochrome P450 family 2 subfamily A member 6)
- SULT1A1 (sulfotransferase family 1A member 1)
- CYP2S1 (cytochrome P450 family 2 subfamily S member 1)
- SULT1A2 (sulfotransferase family 1A member 2)
- CYP4X1 (cytochrome P450 family 4 subfamily X member 1)
- CYP2C19 (cytochrome P450 family 2 subfamily C member 19)
- UGT2B10 (UDP glucuronosyltransferase family 2 member B10)
- CYP1B1 (cytochrome P450 family 1 subfamily B member 1)
- CYP1A2 (cytochrome P450 family 1 subfamily A member 2)
- MAOA (monoamine oxidase A)

Pathway: superpathway of melatonin degradation
